Phenotype: nucleus reforms cell division remnant early emb
Species: Caenorhabditis elegans
Database: WormBase phenotype annotations
Description: After division of either one-cell or two-cell embryos, the nuclei reappear next to the cell division remnant.
Identifier: WBPhenotype:0001141
Parent terms: is a nuclear position defective early emb

Genes whose perturbation gives this phenotype (26):
- capg-2 (CAP-G condensin subunit): (RNAi) WBPaper00005599
- pri-1 (DNA primase small subunit): (RNAi) WBPaper00005599
- spt-16 (FACT complex subunit spt-16): (RNAi) WBPaper00005599
- npp-1 (Nucleoporin Nup54 alpha-helical domain-containing protein): (RNAi) WBPaper00005599
- smc-4 (Structural maintenance of chromosomes protein 4): (RNAi) WBPaper00005599
- gpr-1 (G-protein regulator 1): (RNAi) WBPaper00005599
- mcm-5 (DNA replication licensing factor mcm-5): (RNAi) WBPaper00005599
- rfc-3 (Replication factor C subunit 3): (RNAi) WBPaper00005599
- top-2 (DNA topoisomerase 2 top-2): (RNAi) WBPaper00005599
- mcm-6 (DNA replication licensing factor mcm-6): (RNAi) WBPaper00005599
- T10B5.3 (Small-subunit processome Utp12 domain-containing protein;Utp12 domain-containing protein): (RNAi) WBPaper00005599
- cdl-1 (Histone RNA hairpin-binding protein): (RNAi) WBPaper00005599
- cin-4 (DNA topoisomerase-like protein cin-4): (RNAi) WBPaper00005599
- dli-1 (Dynein light intermediate chain): (RNAi) WBPaper00005599
- let-99 (Protein let-99): (RNAi) WBPaper00005599
- rfc-4 (Replication factor C subunit 4): (RNAi) WBPaper00005599
- pold-1 (DNA polymerase delta catalytic subunit): (RNAi) WBPaper00005599
- mcm-3 (DNA replication licensing factor MCM3): (RNAi) WBPaper00005599
- gpr-2 (G-protein regulator 2): (RNAi) WBPaper00005599
- rpn-9 (26S proteasome non-ATPase regulatory subunit 13): (RNAi) WBPaper00005599
- mix-1 (Mitotic chromosome and X-chromosome-associated protein mix-1): (RNAi) WBPaper00005599
- lin-5 (Spindle apparatus protein lin-5): (RNAi) WBPaper00005599
- lig-1 (DNA ligase 1): (RNAi) WBPaper00005599
- rpb-11 (putative DNA-directed RNA polymerase II subunit RPB11): (RNAi) WBPaper00005599
- knl-3 (Kinetochore NuLl): (RNAi) WBPaper00005599
- T24C4.5 (DNA primase): (RNAi) WBPaper00005599
